Relations of Homo sapiens ALPK1 in curated interaction databases, through Pathway Commons

ALPK1 interacts with ALOXE3 (BioGRID) [PMID 26186194, 33961781]; CD1B (BioGRID) [PMID 33961781]; HSP90AA1 (BioGRID) [PMID 22939624]; HSP90AB1 (IntAct) [PMID 22939624]; PIP (BioGRID) [PMID 33961781]; SCGB1D2 (IntAct/BioGRID) [PMID 28514442]; SFN (IntAct) [PMID 36931259]; TIFA (BioGRID) [PMID 36098982]; XPO1 (BioGRID) [PMID 26673895]; YWHAE (IntAct) [PMID 36931259].